ovarian cancer
Homo sapiens, Rat Genome Database disease ontology annotations

A female reproductive organ cancer that is located in the ovary.

Identifier: DOID:2394
Synonyms: cancer of ovary; malignant ovarian tumor; malignant tumour of ovary; ovarian cancers; ovary cancer; ovary cancers
Parent terms: is a female reproductive organ cancer; is a endocrine gland cancer; is a Ovarian Neoplasms
Child terms with annotated genes: ovary epithelial cancer (11754); ovarian germ cell cancer (5); granulosa cell tumor (28); dysgerminoma (7); hereditary breast ovarian cancer syndrome (183)
Further genes annotated only to more specific terms: 11030
Evidence codes: HEP high-throughput expression pattern; IAGP association of genotype and phenotype; IDA direct assay; IEP expression pattern; IGI genetic interaction; IMP mutant phenotype; ISO sequence orthology; ISS sequence or structural similarity

Genes annotated directly (292):
- CYLD: IAGP from ClinVar PMID:25741868
- GLDC: IAGP from ClinVar PMID:25741868
- CCN2: IEP PMID:19382180
- CHI3L1: severity, IEP PMID:12883737
- MIR488: disease progression, IEP PMID:32271408
- TNFRSF1B (TNF receptor superfamily member 1B): disease progression, IEP PMID:19825522
- CCNG1: IAGP from ClinVar PMID:25741868 | disease progression, IDA PMID:22056875; IEP PMID:32271408; IGI PMID:33760168
- APEX1: IEP PMID:19787261; IMP PMID:17974506
- SERPINC1: ISO PMID:22818854
- EFEMP2: exacerbates, IEP PMID:25885889
- SMAD4: IAGP PMID:10451707; IEP PMID:16951150
- MSH2: IAGP from ClinVar PMID:12115503; IAGP from ClinVar PMID:12376507; IAGP from ClinVar PMID:15849733; 2 more
- ERCC4 (ERCC excision repair 4, endonuclease catalytic subunit): IAGP from ClinVar PMID:25741868
- THADA: IAGP from ClinVar PMID:25741868
- ANGPT1: IEP PMID:12138242
- CLCNKB: IAGP from ClinVar PMID:25741868
- F7: IEP PMID:19904262
- PRSS8: IEP PMID:11584061
- RASSF1: disease progression, IDA PMID:16545186
- TRIM33: IAGP from ClinVar; IAGP from ClinVar PMID:25741868
- VHL: IAGP from ClinVar PMID:17024664
- F2: IEP PMID:21833453
- RAD54L: IAGP from ClinVar; IAGP from ClinVar PMID:25741868
- ILK: severity, IEP PMID:14517840
- PMS1: IAGP from ClinVar PMID:25741868
- PCSK7: IAGP from ClinVar PMID:25741868
- BCAR1 (BCAR1 scaffold protein, Cas family member): IAGP from ClinVar PMID:25741868
- CPLANE1: IAGP from ClinVar PMID:25741868
- TNF: disease progression, IEP PMID:19825522
- EXO1: IAGP from ClinVar; IAGP from ClinVar PMID:28492532
- MTTP: IAGP from ClinVar PMID:25741868
- DNAJB11: IAGP from ClinVar PMID:25741868
- CTNNA2: IAGP from ClinVar PMID:25741868
- LYST: IAGP from ClinVar PMID:28492532
- ERCC1: disease progression, IEP PMID:21216588
- DNAJC13: IAGP from ClinVar PMID:25741868
- HADHB: IAGP from ClinVar PMID:25741868
- SAV1: IAGP from ClinVar PMID:25741868
- BRCA2: IAGP from ClinVar PMID:10227398; IAGP from ClinVar PMID:10615237; IAGP from ClinVar PMID:10923033; 27 more | disease progression, IAGP PMID:18165636
- STK11: IAGP from ClinVar PMID:10353780; IAGP from ClinVar PMID:24652667; IAGP from ClinVar PMID:25741868
- SFN: IEP PMID:16773180 | disease progression, IEP PMID:15102672
- CAMK2N1: disease progression, IDA PMID:26175272
- WHRN: IAGP from ClinVar PMID:24033266
- GSTA1: disease progression, IAGP PMID:19786980
- RNASEL: IAGP from ClinVar PMID:25741868
- VRK1: IAGP from ClinVar PMID:25741868
- MLH3: IAGP from ClinVar PMID:25741868
- ALDH7A1: IAGP from ClinVar PMID:25741868
- APOB (apolipoprotein B): severity, IDA PMID:9023386
- RAB3GAP2: IAGP from ClinVar PMID:25741868
- COX20: IAGP from ClinVar; IAGP from ClinVar PMID:28492532
- ALK: IAGP from ClinVar; IAGP from ClinVar PMID:18923524; IAGP from ClinVar PMID:25741868
- CD274: ISO PMID:23340297 | treatment, ISO PMID:28424330
- IGSF1: IAGP from ClinVar PMID:25741868
- MMP8: disease progression, IEP PMID:14602136
- CD82: disease progression, IEP PMID:12079303
- CCM2: IAGP from ClinVar PMID:25741868
- SDHC: IAGP from ClinVar PMID:23175444
- BARD1: IAGP PMID:16152612; IAGP from ClinVar PMID:25741868
- JUP: IDA PMID:7604000
- ERCC3: IAGP from ClinVar; IAGP from ClinVar PMID:25741868
- ATM: IAGP from ClinVar; IAGP from ClinVar PMID:10397742; IAGP from ClinVar PMID:11443540; 2 more
- DICER1: IAGP from ClinVar PMID:25741868
- MRE11: IAGP from ClinVar PMID:25741868
- PDHA1 (pyruvate dehydrogenase E1 subunit alpha 1): IAGP from ClinVar PMID:25741868
- FANCD2: IAGP from ClinVar PMID:25741868
- CDH1: IAGP from OMIM; IAGP from ClinVar PMID:10357799; IAGP from ClinVar PMID:11747475; 8 more
- RARS2 (arginyl-tRNA synthetase 2, mitochondrial): IAGP from ClinVar PMID:25741868
- CDKN2A (cyclin dependent kinase inhibitor 2A): IAGP from ClinVar PMID:16818274; IAGP from ClinVar PMID:17047042
- MSH6: IAGP from ClinVar PMID:23621914; IAGP from ClinVar PMID:25741868; IAGP from ClinVar PMID:28492532
- ANK2: IAGP from ClinVar PMID:25741868
- SHMT1 (serine hydroxymethyltransferase 1): IEP PMID:17031801
- KANK1: IAGP from ClinVar PMID:25741868; IAGP from ClinVar PMID:28492532
- PTGS1: IAGP from ClinVar PMID:25741868; IEP PMID:12615701
- MAP3K7: IAGP from ClinVar PMID:28492532
- PMS2: IAGP from ClinVar PMID:10479499; IAGP from ClinVar PMID:24728327; IAGP from ClinVar PMID:25741868 | disease progression, IAGP PMID:18723338
- MUC16: IAGP from ClinVar | treatment, IDA PMID:18641636
- NTRK1: IAGP from ClinVar PMID:25741868
- PIGA: IAGP from ClinVar PMID:10087994
- WT1: IAGP from ClinVar PMID:25741868
- PTEN: IAGP from ClinVar; IAGP from ClinVar PMID:24033266; IAGP from ClinVar PMID:25741868 | ameliorates, IMP PMID:18347155
- ACOT9: IAGP from ClinVar PMID:25741868
- PTCH2: IAGP from ClinVar PMID:16199547
- CD59: IEP PMID:15726105; IMP PMID:19254481
- MLH1: IAGP from ClinVar PMID:23047549; IAGP from ClinVar PMID:25741868
- TG: IAGP from ClinVar; IAGP from ClinVar PMID:25741868
- ERCC2: IAGP from ClinVar PMID:11242112; IAGP from ClinVar PMID:24728327; IAGP from ClinVar PMID:25741868
- CD9: disease progression, IEP PMID:12079303
- WDR36: IAGP from ClinVar PMID:25741868; IAGP from ClinVar PMID:28492532
- DLD: IAGP from ClinVar PMID:25741868
- MET: IAGP from ClinVar PMID:25741868; IEP PMID:8077049
- ERBB2: IAGP from ClinVar; IAGP from OMIM
- AR: IAGP from ClinVar PMID:25741868
- RAD51C: IAGP from ClinVar PMID:12966089; IAGP from ClinVar PMID:16199547; IAGP from ClinVar PMID:17576681; 6 more
- SNX10 (sorting nexin 10): IAGP from ClinVar PMID:25741868
- UTRN (utrophin): IAGP from ClinVar; IEP PMID:17031801
- FH: IAGP from ClinVar PMID:25741868
- EXT2: IAGP from ClinVar PMID:25741868
- TSC1: IAGP from ClinVar PMID:25741868
- CYP19A1: IAGP PMID:18497059
- TDG: IAGP from ClinVar PMID:25741868
- SLC34A2 (solute carrier family 34 member 2): IAGP from ClinVar; IAGP from ClinVar PMID:25741868
- TMEM127: IAGP from ClinVar PMID:25741868
- TAF1: IAGP from ClinVar PMID:25741868
- RINT1: IAGP from ClinVar PMID:25050558; IAGP from ClinVar PMID:25741868
- TSC2: IAGP from ClinVar PMID:25741868
- MMP1: IAGP PMID:10485461
- PIK3CD: IAGP from ClinVar PMID:25741868
- SDHAF2: IAGP from ClinVar PMID:25741868
- PTCH1: IAGP from ClinVar PMID:25741868
- TSG101: disease progression, IEP PMID:17606716
- CDH13: IAGP PMID:10493953; IDA PMID:10493953
- MUTYH: IAGP from ClinVar PMID:15236166
- HMGA2: IMP PMID:18452175
- FANCG: IAGP from ClinVar PMID:25741868
- SLC6A8: IAGP from ClinVar PMID:15154114
- ACACA: IAGP from ClinVar PMID:25741868
- PECAM1 (platelet and endothelial cell adhesion molecule 1): severity, IEP PMID:25502723
- LEF1: IDA PMID:14520463
- AKT1: IAGP from OMIM; IAGP from ClinVar PMID:17576681; IAGP from ClinVar PMID:17611497; 1 more | susceptibility, IAGP PMID:17611497
- HTRA2: IEP PMID:18241672
- PHOX2B: IAGP from ClinVar PMID:25741868
- WIF1: IAGP from ClinVar PMID:25741868
- NUP205: IAGP from ClinVar PMID:25741868
- SLC39A7: IAGP from ClinVar PMID:25741868
- COL3A1: IAGP from ClinVar PMID:22001912
- TFF1: IEP PMID:17624412
- HNF1B: IAGP from ClinVar PMID:25741868
- STAT3 (signal transducer and activator of transcription 3): treatment, IMP PMID:25319391
- ELAC2: IAGP from ClinVar PMID:25741868
- UCHL1: IAGP from ClinVar PMID:25741868
- COMT: IEP PMID:15010821 | susceptibility, IAGP PMID:12036914
- TYMP: disease progression, IEP PMID:15262124; IEP PMID:15628771
- FANCE: IAGP from ClinVar PMID:25741868
- NME2 (NME/NM23 nucleoside diphosphate kinase 2): IEP PMID:8519661
- TRIM24: IAGP from ClinVar PMID:25741868
- SOD2: IDA PMID:16179351
- ABCB1: disease progression, IEP PMID:19603017
- SBDS: IAGP from ClinVar PMID:12496757
- IRF2BP2: IAGP from ClinVar PMID:25741868
- LYRM7: IAGP from ClinVar PMID:16199547
- APC: IAGP from ClinVar; IAGP from ClinVar PMID:18199528; IAGP from ClinVar PMID:25741868; 1 more
- SAMD11: IAGP from ClinVar PMID:25741868
- PRKN (parkin RBR E3 ubiquitin protein ligase): IAGP from ClinVar; IAGP from OMIM; IAGP from ClinVar PMID:10072423; 6 more
- CTNNB1: IAGP from OMIM; IAGP from ClinVar PMID:11943721; IAGP from ClinVar PMID:23033978; 2 more
- SPDEF (SAM pointed domain containing ETS transcription factor): disease progression, IEP PMID:18567002
- CAST: IAGP from ClinVar; IAGP from ClinVar PMID:25741868
- UBE2I: IEP PMID:15735760
- ITGA8: IDA PMID:17303177
- PEBP1: IEP PMID:18652693
- FRAS1: IAGP from ClinVar PMID:25741868
- NQO2: IAGP from ClinVar PMID:25741868
- CD163: ameliorates, ISO PMID:31951251
- NEK3: IAGP from ClinVar PMID:25741868
- FANCF: IAGP from ClinVar PMID:25741868
- SERAC1: IAGP from ClinVar PMID:25741868
- AXIN2: IAGP from ClinVar PMID:25741868
- PIK3CA (phosphatidylinositol-4,5-bisphosphate 3-kinase catalytic subunit alpha): IAGP from OMIM; IAGP from ClinVar PMID:15016963; IAGP from ClinVar PMID:15647370; 2 more
- HNF1A (HNF1 homeobox A): IAGP from ClinVar PMID:25741868
- P3H1: IAGP from ClinVar PMID:25741868
- ESR1: ISO PMID:16891317
- EEF1A2: IAGP PMID:12053177
- MSLN: IDA PMID:17581599; IDA PMID:17785569
- SMAD2: IAGP PMID:10969799
- TNFRSF1A: disease progression, IEP PMID:19825522
- MBL2 (mannose binding lectin 2): IEP PMID:25038892 | susceptibility, IAGP PMID:25038892
- PRKCA: IMP PMID:10589745
- DPYD: IAGP from ClinVar PMID:10071185
- SPINT1 (serine peptidase inhibitor, Kunitz type 1): disease progression, IEP PMID:11948120
- RIPK1: IAGP from ClinVar PMID:25741868
- ERCC6: IAGP from ClinVar PMID:25741868
- NF1: IAGP from ClinVar PMID:25741868
- DBT: IAGP from ClinVar PMID:25741868
- DMBT1: IAGP from ClinVar PMID:25741868
- LASP1: IAGP from ClinVar PMID:25741868
- TNXB: IAGP from ClinVar PMID:25741868
- PAK4: IAGP from ClinVar PMID:25741868
- OIP5-AS1: disease progression, IEP PMID:33760168; IMP PMID:33760168
- MXI1: IAGP from ClinVar PMID:25741868
- MSR1: IAGP from ClinVar PMID:25741868
- BRCA1: IAGP from ClinVar; IAGP from ClinVar PMID:10227398; IAGP from ClinVar PMID:10323242; 22 more | susceptibility, IAGP PMID:18256760
- MIR1271: IGI PMID:26477861 | severity, IEP PMID:26477861
- MED28: IAGP from ClinVar; IAGP from ClinVar PMID:25741868
- HDAC3: IEP PMID:17387270
- AURKA: susceptibility, IAGP PMID:15466974
- NBN: IAGP from ClinVar PMID:25741868; IDA PMID:16424057
- JAK1 (Janus kinase 1): treatment, IMP PMID:25319391
- FAS: disease progression, IEP PMID:17565840
- PLK2: IAGP from ClinVar PMID:25741868
- NEMF: IAGP from ClinVar PMID:25741868
- ENO2: IAGP from ClinVar PMID:25741868
- CLCN2: IAGP from ClinVar PMID:25741868
- NME1: IEP PMID:8519661 | disease progression, IEP PMID:8636741
- WASHC5: IAGP from ClinVar PMID:25741868
- CDC73 (cell division cycle 73): severity, HEP PMID:29221126
- SMARCAL1: IAGP from ClinVar PMID:25741868
- SLC49A4: IAGP from ClinVar PMID:25741868
- TRAPPC9: IAGP from ClinVar PMID:25741868
- PEX1 (peroxisomal biogenesis factor 1): IAGP from ClinVar PMID:25741868
- NOD2: IAGP PMID:20223031
- PDGFRA: IAGP from ClinVar PMID:20169295; IAGP from ClinVar PMID:25741868
- TIMP1: disease progression, IEP PMID:17695443
- POT1: IAGP PMID:27459707
- SCN1A: IAGP from ClinVar PMID:25741868
- UGT1A1: IAGP PMID:15254716; IAGP PMID:19299905
- COL7A1 (collagen type VII alpha 1 chain): IAGP from ClinVar; IAGP from ClinVar PMID:25741868
- FANCC: IAGP from ClinVar PMID:23028338
- VEGFC: disease progression, IEP PMID:19911196
- CSDE1: IAGP from ClinVar; IAGP from ClinVar PMID:28492532
- BLM (BLM RecQ like helicase): IAGP from ClinVar PMID:25741868
- TP53: IAGP from ClinVar PMID:10519380; IAGP from ClinVar PMID:11793474; IAGP from ClinVar PMID:17591842; 1 more
- XRCC4: IAGP from ClinVar PMID:28492532
- ID3: IAGP from ClinVar PMID:25741868
- KIF1B: IAGP from ClinVar PMID:25741868
- CRKL: IEP PMID:16391854
- HMMR: IAGP from ClinVar PMID:25741868
- TOR1AIP1: IAGP from ClinVar PMID:25741868
- PPM1D: IAGP from ClinVar PMID:25741868
- FANCA: IAGP PMID:15860134; IAGP from ClinVar PMID:22950077; IAGP from ClinVar PMID:25741868
- FLT4 (fms related receptor tyrosine kinase 4): IAGP from ClinVar; IAGP from ClinVar PMID:25741868
- PALB2: IAGP from ClinVar PMID:17200668; IAGP from ClinVar PMID:25085752; IAGP from ClinVar PMID:25741868
- DYSF: IAGP from ClinVar; IAGP from ClinVar PMID:25741868
- COL4A5: IAGP from ClinVar PMID:10094548; IAGP from ClinVar PMID:24033266
- ANKH: IAGP from ClinVar PMID:25741868
- NOS3: disease progression, IAGP PMID:12144818
- PHGDH: IAGP from ClinVar PMID:25741868
- NOTCH1: IAGP from ClinVar PMID:15472075
- FHIT: IAGP from ClinVar PMID:25741868
- RAD51: IAGP from ClinVar PMID:25741868 | resistance, IAGP PMID:17301259
- CHEK2: IAGP from ClinVar; IAGP from ClinVar PMID:10617473; IAGP from ClinVar PMID:17145815; 2 more
- POMT1 (protein O-mannosyltransferase 1): IAGP from ClinVar PMID:18414213
- FGF1 (fibroblast growth factor 1): disease progression, IEP PMID:14613644
- TERT: IAGP from ClinVar PMID:25741868
- BRIP1: IAGP from ClinVar; IAGP from ClinVar PMID:12872252; IAGP from ClinVar PMID:16116421; 15 more
- FERMT3: ISO PMID:22818854
- GSTP1: treatment, IAGP PMID:19786980
- EXT1: IAGP from ClinVar PMID:25741868
- XRCC3: IAGP from ClinVar PMID:25741868
- EGF: IEP PMID:22914212
- EGFR (epidermal growth factor receptor): IAGP from ClinVar PMID:25741868
- TBX3: IEP PMID:17031801
- NASP: IAGP from ClinVar; IEP PMID:20164540
- IFT54: IAGP from ClinVar PMID:28492532
- OPCML: IAGP from ClinVar; IAGP from OMIM
- RECQL4: IAGP from ClinVar PMID:15221963; IAGP from ClinVar PMID:25741868
- ANXA7: IEP PMID:17708571
- SLCO1B3: IEP PMID:29577869
- AARS2 (alanyl-tRNA synthetase 2, mitochondrial): IAGP from ClinVar PMID:25741868; IAGP from ClinVar PMID:28492532
- MYO6: disease progression, IMP PMID:15146066
- KIT: IAGP from ClinVar PMID:25741868
- MELK: IAGP from ClinVar; IAGP from ClinVar PMID:25741868
- TCOF1: IAGP from ClinVar PMID:25741868
- GHRH (growth hormone releasing hormone): IEP PMID:10022420; IEP PMID:11163834; IMP PMID:11710593
- EBAG9: disease progression, IEP PMID:15164121
- FGF7: IEP PMID:11000522
- IL10: IEP PMID:9166545
- BUB1B: IAGP from ClinVar PMID:25741868
- GEN1: IAGP from ClinVar; IAGP from ClinVar PMID:17576681
- WDR11: IAGP from ClinVar PMID:25741868
- RB1: IAGP from ClinVar PMID:24728327; IAGP from ClinVar PMID:24791139; IAGP from ClinVar PMID:25741868
- PGM2: IAGP from ClinVar PMID:25741868
- PUM1: IAGP from ClinVar PMID:25741868
- DDB2: IAGP from ClinVar PMID:25741868
- OVCA2: IEP PMID:8616839
- RECQL: IAGP from ClinVar PMID:16199547
- FGF2: disease progression, IEP PMID:14613644
- OGG1 (8-oxoguanine DNA glycosylase): susceptibility, IAGP PMID:24698998
- HIF1A: disease progression, IEP PMID:19014607
- DDR1: severity, IEP PMID:28743276
- KLK10: disease progression, IEP PMID:18766180
- WRN (WRN RecQ like helicase): IAGP from ClinVar PMID:15609317; IAGP from ClinVar PMID:25637295; IAGP from ClinVar PMID:25741868
- FLCN (folliculin): IAGP from ClinVar PMID:25741868
- CLDN4: IMP PMID:19555390
- PHB1: IAGP from ClinVar PMID:25741868
- WRAP53: disease progression, IEP PMID:26426684 | susceptibility, IAGP PMID:23192612
- CNTNAP2: IAGP from ClinVar PMID:18414213
- SDHB: IAGP from ClinVar PMID:23780556; IAGP from ClinVar PMID:25741868
- HFE: susceptibility, IAGP PMID:16216474
- NRG1: treatment, IEP PMID:27998236
- TFRC: IMP PMID:3493065
- XPC: IAGP from ClinVar PMID:25741868
- ICAM1: IEP PMID:7686390
- RUNX3: disease progression, IDA PMID:26175272
- DCTN1: IAGP from ClinVar PMID:19506225
- KLK4: severity, IEP PMID:15262123
- KLK6 (kallikrein related peptidase 6): IEP PMID:17303231
- ANG: IEP PMID:9166545
- RET: IAGP from ClinVar PMID:25741868
- CALR: treatment, IEP PMID:26314964
- MAFG: IAGP from ClinVar PMID:25741868
- OTOF: IAGP from ClinVar PMID:19250381
- EYA2: IAGP from ClinVar PMID:25741868

Genes annotated directly: IAGP from ClinVar (684):
GRID2IP CPNE3 VPS13D HAX1 LECT2 POLR2J YTHDF3 ATAD3C KANSL1L DGKQ FNIP1 YTHDC2 TYW3 EPB41L2 SLC41A3 FAM76A DIPK2A GPR157 STK31 SAMD3 XG DMAP1 ADGRB1 FCN3 ASS1
ARHGEF19 CNPY1 PHTF1 CLIC5 ASB6 ENO1 TNPO1 NUP153 DNAH6 PTPRN SKIL EAF2 ATP6V1C1 FBXL4 AL031121.2 ZNF3 ZMYM4 EMC2 NPL EVC AGL PCM1 CNKSR1 RNF39 LCN8
RPL12 SFXN5 TMEM8B RNF220 NFYC EPS15 FN1 RHOU UQCRB IGSF9 ITIH1 ZC3H12D GARIN1B TBCCD1 STARD4 SNX17 VIL1 ZFX-AS1 ZBTB11 EIF5B ERI1 POLB DOCK7 TIA1 FMNL2
THSD7A SLC15A2 TCEAL3 SPEF2 TRIM23 PLEKHA3 IQGAP3 KYAT3 ELAPOR1 FAM3C SURF1 TMPRSS7 SLC44A1 DDX31 CCDST INSIG1 PIK3C2B ZCCHC4 ITPRID2 REV1 LOC100128593 FCGR3B VILL UGDH IL1RAP
TRIM11 KIF26B FOXK1 ZNF595 LARP1 MYT1L LINC00954 PDGFRB RMND5A TMEM69 MAP2 DHX36 GASK1B SCML4 LRRCC1 AIDA TAF1A ABCB5 MYO3B PRDX1 HMGA1 MSN COPG2 SLC1A1 NIT1
GREB1 ARAF UTP25 STXBP3 PYHIN1 BROX CNTRL B4GALT7 SLC33A2 ZZZ3 GUCY2F HUS1 EIF2AK3 PFKFB2 FGFR4 HCG9 TFAP2A EPB41L5 AMY2B CCNB1 LINC01600 TNN PODXL F5 ATRX
DCAF6 IFT74 PQBP1 DPY19L4 IQSEC1 EIF3B OSBPL9 CNOT10 ABCD3 SVEP1 CCZ1B SP100 LRP1B CWC27 CDC25C ZFHX4 PAM GK5 NPM1 LYRM2 TLN1 NXT2 CACNA1S ERBB4 KIF1A
TBC1D2 PARP9 TNRC18 PLEKHB2 WNK3 CSMD1 MIIP PRRC2A MUC22 MSH3 COL15A1 ARMC2 SKIC3 EPAS1 SLC12A2 GRIP2 YEATS2 CCDC66 CENPH VPS8 NMD3 IFI16 KRCC1 MORN2 LCN1
BIRC6 DAPK1 SLC25A40 ABCC5 RYR2 COPS4 BTN2A1 SGO2 HEBP2 HSD17B4 TMEM131 HNRNPLL OBSCN RARS1 SOX13 C5 METTL8 FBXO28 ICA1 BATF3 PLXNB1 GSDMC SEMA3F VCX3A DMD
DOCK8 CENPF WDR27 ARNT PAX8 ANKRD7 ZNF212 RASGEF1C USP40 PAX5 CNN3 LINC03124 PCSK1N DTX3L TTBK1 FBXO2 KCNMB3 SNRNP200 DAPP1 SMC2 PDZK1 ARID1B PLXND1 TAF1B SNAPC4
EPRS1 HSDL2 XAGE3 ALCAM TIPRL PRKDC IQCB1 ZNF496 CEBPZ SMARCD3 IFNLR1 NENF HSPG2 LARS1 CIMIP2A LAMA2 DOK2 PEAR1 TSACC JRK IL20RB SRRT ABCA1 AMTN MOB1A
AGO1 USP45 CAPG ANKRD18B RPP25L CER1 NBPF10 SKI FASTKD1 ITGA9 HEATR1 SH3PXD2B LTBP1 PRKD3 COL19A1 DNAAF11 MYOM3 SACM1L FOXP3 ZMYND12 CHD1L CAD CDK9 DTHD1 ANKMY1
MOV10 TMEM44 EEF1A1 USP24 DNER CNST ADCY5 MPIG6B NRBP2 LSM11 SFXN1 UBXN11 SCRN3 RUBCN GLYCTK DFFA SNX8 LYN ABI3BP CROCC TBC1D32 CAMSAP1 FBXL6 FLOT1 PIK3CB
MOCS1 PPARGC1B TTYH3 FGD5 RAPGEF1 CD96 ZCCHC17 STMN1 CDK7 SLC18B1 RNF4 VIPR2 EPB41L4A KCNAB2 CCDC14 COL27A1 CAPN7 LAPTM4A USO1 GBP3 SERINC1 PI4K2B RAPGEF5 CCHCR1 RNF207
ZFP57 NOSTRIN XDH TEX264 PHF10 GRK4 SPAM1 FBXO11 HHLA2 CRIPTO CUL7 CFAP47 BTNL9 RHOC CREB5 SP140 HECTD3 MTR CAPN11 COL6A3 FBXO10 TDRD5 SHARPIN CEP43 DOCK5
INTS7 PTPN12 TGOLN2 MAP7 SH3TC1 ARHGEF28 CDC42BPA ULK4 RORC NCKIPSD LRPPRC CTNND2 SLC9A1 SAPCD2 CD2AP TAPBP GPRC6A DDX60L MST1R PCNX2 DOCK2 NXNL2 KPNA6 SNX13 GNA14
DHX16 ASAP1 EBNA1BP2 FRYL CEP57L1 MEIS1 CFAP36 LINGO4 HNRNPU COL16A1 ADAT2 DUBR ODAPH MCOLN3 IGF2R BOC AMOTL2 SEPTIN8 COL12A1 ZNF510 STAMBP PPA2 RETREG2 SLC30A9 HS1BP3
SENP7 DHX15 XPO7 PTDSS1 COL1A2 EOLA1 ITSN2 OPLAH LAMA4 UNC5CL RAD54L2 STAB1 AGGF1 XKR9 ELOC CLK2 MACF1 HELQ L3MBTL3 TENM3 TBC1D9 BTN3A2 TRIM35 LCN12 DNAH11
AGAP3 BAZ2B EIF4E3 NSMCE2 GGH NOM1 CPSF1 TBC1D31 PDIA5 MEPE PPP1R16A SLC25A32 UBQLN4 SETD7 ACVR2B VPS13A GSTM3 GSDMD SYNE1 INTS1 HOPX MAGI3 HLA-DQA2 HTT IKBKE
CCDC50 DRC9 CLASP1 SCNN1D NPRL2 MOCS2-DT ZFAND5 MMS22L MPHOSPH10 RNF170 REPS1 FYTTD1 MROH5 ITGB6 EXTL2 TXLNB PKHD1L1 MTM1 GAS5 C1orf210 RPS23 PKD1L1 QRFPR SLBP CCNE2
METTL6 RASGRF2 AVL9 DDX60 NBEAL1 KDM6A RABL2A XRCC5 ASPM ARSB LCLAT1 WDR48 MFAP2 VCP TESK2 RYBP FPGS SORT1 NIPBL HLA-B HMCN1 RTN4 RCAN3AS TRA2A SLC30A6
CDH17 UBR4 NKX2-5 HEXB TIMMDC1 AC068587.4 PIGX PLCH2 YWHAZ KIF13A XKR5 CDK13 FIG4 MAB21L4 ZDHHC9 GPN1 CDV3 NBPF1 HNRNPK TRIO ABCA13 BCLAF1 DELE1 FAM120C HSP90AB1
NDUFA1 HCN3 ASCC3 ASMTL KHDRBS2 PIWIL2 FAM184A TBC1D14 ZBBX TLE1 PTPRF AAMP AHCYL1 ARSH DDOST PTPRU TRIM54 CUL9 FAM221A NOL6 TPR FAM229A SF3B6 POLE ZMAT2
PDS5A NPR1 MRTO4 CTSB FOXP4 DDX20 MKRN2 WARS2 F12 EXOC4 ICA1L TTN ATPSCKMT SYNPO PBRM1 APPL1 SNX31 GOLGB1 MCM3 AGK NICOL1 HLA-DPB1 CREBRF DLGAP3 CRIM1
HUWE1 CPQ SNX27 GTPBP8 CCDC146 RAPGEF6 ALKAL2 PSMD1 KCNJ9 HLA-DRB1 MAT2A CHRD HOOK3 TXNIP CSMD3 POLR2K PNPT1 GON4L RAP2C MATN1 POLR1B CC2D1B TMEM248 RB1CC1 TKT
SH3BP2 SEMA4A UBR5 ADCYAP1R1 SACK1H CNTNAP3 PRPF3 CDK11A LAX1 ALLC KIF9 DNAH14 MYLK4 MAN1B1 RSAD2 CCDC18 ARHGEF16 ADAP1 BLTP1 SPIDR CRTC2 KLHL27 PER3 DENND4B SLC4A2
NFKBIZ RPL22 BDP1 PDIA4 LRIG1 SEPTIN6 OTUD7B ZNF703 OTUD4 CLTB MCCC1 ANKUB1 MYO10 PLEC SLC18A1 PLSCR4 OLFML2B ATXN7L1 MMD2 NMI POR SRPK2 HLA-DRB5 LDAH SEPTIN2
RANBP17 ECHDC2 SPATA6L HLA-A BBS5 ARL6 LIMK1 EIF4A2 METTL25B

Shown not to apply (2):
- BRCA2 : no association, IAGP PMID:18431743
- COMT : no association, IAGP PMID:11142424
